Organism: Mus musculus
Source: UniBind robust binding sites (part 5 of 9)
Method: ChIP-seq peaks with a well-placed motif match, within 1000 bases of a transcription start site; from most of the collection's experiments

Genes with a site, most supported first, continued:
Gm45779, Zfp827, ENSMUSG00000110580, Mir8111, Gm26887, Farsa, Junb, Itfg1, Phkb, N4bp1, ENSMUSG00000098434, ENSMUSG00000098534, Ces1e, Gm45764, Polr2c, Csnk2a2, Cmtm3, Elmo3, Ctcf, Enkd1, 4933405L10Rik, Pskh1, Slc12a4, Nfatc3, ENSMUSG00000054069,
Mir3108, Phlpp2, Mtss2, Cog4, Sf3b3, Ddx19a, Ddx19b, Pdpr, Mlkl, Cmc2, Cenpn, Hsbp1, Dnaaf1, Hsdl1, Atp2c2, Usp10, ENSMUSG00000092329, Gm45834, Clmb, Map1lc3b, Slc7a5, Snai3, Spg7, Spire2, Afg3l1,
Rhou, Galnt2, Egln1, Coa6, Gm10722, Alkbh8, Dcun1d5, Birc2, Cep57, Gm7769, Zfp426, S1pr2, Gm47079, Slc44a2, ENSMUSG00000111856, Zfp809, Bbs9, Snx19, ENSMUSG00000111109, Ets1, Cdon, Or8g2, ENSMUSG00000111511, ENSMUSG00000110981, 4930546K05Rik,
Sc5d, Gm36435, Oaf, Phldb1, Jaml, Sik3, Gm47528, Cadm1, Tex12, Dixdc1, Cryab, Hspb2, Sik2, 2010007H06Rik, Pou2af3, Cul5, Gm16124, Tnfaip8l3, Cib2, Scamp2, Ulk3, Neo1, Gm20275, Pias1, Smad3,
Rpl4, Zwilch, Snapc5, Dis3l, Gm16218, Pdcd7, Rps27l, Mir3109, ENSMUSG00000111631, Lipc, Nedd4, Gm38215, Arpp19, Sack1b, Elovl5, Gm34829, Col12a1, Senp6, Gm48832, Dop1a, Rwdd2a, Pgm3, Me1, A330041J22Rik, Bcl2a1d,
Gm37560, 9330159M07Rik, Gm26611, Dipk2a, Atp1b3, Pxylp1, Faim, Cep70, Gm38327, Slco2a1, Nudt16, Alas1, Gm33564, Pcbp4, Gm28959, Tex264, Rbm15b, Rbm6, Mon1a, Rnf123, 4930447F24Rik, Impdh2, ENSMUSG00000092915, Mir191, Arih2,
Celsr3, Slc26a6, Tmem89, ENSMUSG00000025646, Map4, Ptpn23, Nradd, Ltf, Glb1, Gm48038, D730003K21Rik, Rbms3, Gm38642, Eif1b, D830035M03Rik, Rpl14, Gm47095, Vipr1, Gm47111, Ano10, Tcaim, Gm17020, Gpkow, Ebp, Porcn,
Ftsj1, Gm14493, Cask, Elk1, Lonrf3, Slc25a5, Stag2, Utp14a, Bcorl1, Gpc4, Ids, Cd99l2, Vma21, F8a, Naa10, Rpl10, ENSMUSG00000015290, Mtcp1, Brcc3, Cmc4, Gm6964, Eif2s3x, Las1l, Msn, Mir223hg,
Yipf6, Foxo4, Rtl5, Jpx, ENSMUSG00000099189, 5530601H04Rik, Chmp1b2, Cldn34c4, Diaph2, Zmat1, Morf4l2, Ripply1, Psmd10, Atg4a, Ammecr1, Il13ra2, Hsd17b10, Iqsec2, Mbtps2, Rs1, Rai2, Siah1b, Gemin8, Rp1, ENSMUSG00000102272,
Msc, ENSMUSG00000054493, Ube2w, Tmem70, Ogfrl1, Phf3, Hs6st1, Kansl3, Lman2l, Tmem131, Mgat4a, ENSMUSG00000085391, ENSMUSG00000102471, Rfx8, Nck2, Ecrg4, Gulp1, Slc39a10, 9330175M20Rik, Inpp1, Osgepl1, Asnsd1, Gm28551, Asdurf, Satb2,
ENSMUSG00000100202, Gm28803, Bmpr2, Pard3b, Kansl1l, Bard1, ENSMUSG00000098697, Cnot9, Usp37, Gmppa, Epha4, Farsb, Pid1, Gm28100, Armc9, Gm38010, Eif4e2, Efhd1, Gm38365, Dnajb3, Gm38130, Arl4c, Ackr3, Gm36970, Gm28382,
Rnpepl1, 5033417F24Rik, Ing5, Slco4c1, Panct2, 1810006J02Rik, Mir3473f, Bcl2, Dsel, Nifk, Gli2, Inhbb, Epb41l5, Tmem37, Gm37772, Map3k19, Yod1, ENSMUSG00000086706, Nucks1, Slc60a1, Pik3c2b, Gm26616, Plekha6, Zbed6, Zc3h11a,
Optc, Adipor1, Platr1, Shisa4, Gpr25, Zfp281, Platr23, ENSMUSG00000097448, Gm24086, ENSMUSG00000102822, F13b, ENSMUSG00000096851, Gm46246, Gm28286, Cryzl2, Gm37115, Gm24988, 2810442N19Rik, Gorab, Gm20743, Gm32569, Tiprl, Gm18186, Gm18407, Gm37073,
Gm7626, Pogk, Ddr2, Gm6345, Olfml2b, ENSMUSG00000099119, Arhgap30, Tstd1, Cd244a, Ncstn, Copa, Gm7804, Igsf9, Ifi205, Or10aa3, Gm37463, Gm37858, Smyd3, Sccpdh, Cdc42bpa, Gm31728, Parp1, Gm18036, Ephx1, Gm5533,
Gm37258, Gm37177, Srp9, Aida, Gm37223, Rpl21-ps1, 5033404E19Rik, Gm37849, ENSMUSG00000104464, Kcnk2, ENSMUSG00000104507, Prox1os, Gm37074, Pacc1, ENSMUSG00000103114, Slc30a1, Lamb3, Plxna2, Mtrf1l, Ulbp1, Mir5104, Tab2, Adgb, Gm47710, Gm47768,
Perp, Ahi1, Gm29323, ENSMUSG00000097107, ENSMUSG00000097352, Slc2a12, 2310057J18Rik, Gm48094, Rnf217, Rwdd1, Calhm6, Tspyl1, Tspyl4, Rev3l, Traf3ip2os1, Ostm1, ENSMUSG00000111171, Gm47927, Qrsl1, Gm47388, Gprc6a, Dcbld1, Asf1a, Mcm9, Gja1,
Micu1, Pcbd1, Lrrc20, Tysnd1, Aifm2, Dna2, ENSMUSG00000112793, ENSMUSG00000037747, Bicc1, Mcm3ap, Ybey, Ftcd, Col6a2, Gm48276, Slc19a1, Gm49325, Krtap10-4, ENSMUSG00000112641, Mier2, Shc2, Ptbp1, E130317F20Rik, Wdr18, Abca7, Midn,
Efna2, Apc2, Adamtsl5, Rexo1, Mknk2, Oaz1, Zfr2, Cactin, Mir6913, Tle5, Tle6, BC024063, Glt8d2, 1700028I16Rik, Gm47073, ENSMUSG00000112084, ENSMUSG00000090200, Aldh1l2, Ckap4, Cry1, ENSMUSG00000112222, Washc3, Dram1, Anks1b, Usp44,
Plxnc1, Gm48427, Mir3966, Dcn, Kitl, ENSMUSG00000096586, Ccdc59, Mettl25, Csrp2, Osbpl8, Glipr1l3, Kcnc2, Gm49344, ENSMUSG00000112711, Saxo6, Dyrk2, Gm47480, Gm38289, Wif1, Kics2, Sros1, Gm47582, Ctdsp2, Tsfm, Arhgef25,
Dctn2, Ddit3, Coxfa4l2, Hsd17b6, Prim1, Atp5f1b, Il23a, Cs, Rab5b, Mmp19, Gdf11, Sfi1, Osbp2, 4921536K21Rik, Dusp18, Nf2, Thoc5, Aebp1, Ppia, Tbrg4, Etaa1, ENSMUSG00000086468, Gm12051, ENSMUSG00000085803, Gm12055,
Xpo1, Usp34, Rel, Vrk2, ENSMUSG00000068314, Pnpt1, Gabrp, Rars1, Pwwp2a, Dppa1, Cnot6, Rasgef1c, Gm26542, Ltc4s, Col23a1, Sar1b, Ppp2ca, Gm11188, Carinh, Slc22a21, ENSMUSG00000082180, Slc36a1os, Mfap3, Fam114a2, ENSMUSG00000089280,
Cnot8, Lypd8l, Cfap144, Trim11, 2310058D17Rik, Snap47, Jmjd4, ENSMUSG00000098349, ENSMUSG00000072847, Gm12273, ENSMUSG00000081340, Hs3st3a1, Tmem220, Pfas, Wrap53, Cd68, Senp3, Gps2, Dvl2, Asgr2, Slc16a11, Pelp1, Cxcl16, Zmynd15, Vmo1,
Med31, 4930563E22Rik, Slc13a5, ENSMUSG00000086951, Smtnl2, Mir22, Trarg1, Cpd, Tmigd1, Dhrs13, Flot2, Eral1, Traf4, Mir7653, Gm11192, Spag5, Poldip2, Vma12, Ksr1, Nf1, Suz12, Atad5, Zfp207, Ccl2, Gm17268,
Ccl12, Lig3, Gm11423, Nle1, E230016K23Rik, Synrg, Mrm1, Gdpd1, Smg8, Gm22883, Septin4, Rnf43, Vezf1, ENSMUSG00000108634, Trim25, Dgke, Tmem100, Tom1l1, Tob1, Chad, Col1a1, Gm11521, Nxph3, Abi3, ENSMUSG00000078706,
Hoxb9, Kpnb1, Pcgf2, Rpl19, Gm12352, Lrrc3c, Psmd3, ENSMUSG00000085955, Wipf2, ENSMUSG00000064491, Krtap9-22, Klhl11, Dnajc7, Dhx58, Kcnh4, Hcrt, Cavin1, Naglu, Psmc3ip, Cntd1, Becn1, ENSMUSG00000064702, ENSMUSG00000085594, Mpp2, Hdac5,
Mir8101, Fzd2, C1ql1, Dcakd, Hexim1, ENSMUSG00000085360, Gosr2, C130046K22Rik, Mapt, Dcaf7, Tcam1, Bptf, Gm11649, Gm11697, Gm11675, ENSMUSG00000020624, Gm11693, 4932435O22Rik, Rab37, Ush1g, Gga3, Mrps7, Caskin2, Rnf157, Prcd,
Snord1c, Mxra7, Gm16045, Tnrc6c, Pgs1, Dnah17, Cbx8, Cbx4, Rnf213, Gm11761, Rptoros, Tepsin, Ndufaf8, Hgs, Arl16, Sirt7, Mir6936, Hmga1b, Sectm1a, Rab40b, Zfp750, Gm12589, Dtnbos, Ncoa1, 2900045O20Rik,
Pfn4, Fam228b, Sf3b6, Gm48088, Mycn, Gm48558, Ntsr2, Cimip5, 1700030C10Rik, Taf1b, Rnf144a, Cmpk2, Gm29541, Gm47948, ENSMUSG00000113792, ENSMUSG00000113420, Stxbp6, Scfd1, Ap4s1, Sec23a, Pnn, Klhl28, Togaram1, Gm26256, Rpl36al,
Atl1, Map4k5, Gm48847, Actr10, Dact1, ENSMUSG00000113143, Rhoj, Sgpp1, ENSMUSG00000112096, ENSMUSG00000088356, Max, Erh, Slc39a9, Gm26796, Susd6, Gm47941, S2bpcox16, Synj2bp, ENSMUSG00000091947, Riox1, Gm8385, Gm47447, Gm48709, Vash1, Angel1,
Ism2, Sel1l, Gm40893, Gm48062, Ppp4r4, Mir3069, Wars1, Wdr25, ENSMUSG00000097451, Mir494, Mir679, Mir1193, Zfp839, Gm48248, Klc1, 5033406O09Rik, B020018J22Rik, Adss1, Siva1, Gpr132, Nudt14, Ighd, ENSMUSG00000102364, Cdca7l, Itgb8,
Zmynd11, Chrm3, Gm48017, AW209491, Gm48829, Zscan12, Zscan26, H2ac12, ENSMUSG00000104608, H3c8, H4c3, H4c2, ENSMUSG00000075029, BC005537, ENSMUSG00000086448, Gm34639, Dusp22, ENSMUSG00000084175, Rpp40, Gm48770, Gm29458, Snrnp48, Bmp6, Bloc1s5, Gm47400,
Tfap2a, Gm48570, ENSMUSG00000100071, A330076C08Rik, Gm47805, Kdm1b, Rnf144b, Bicd2, Fbxw17, Nxnl2, Auh, Gm48623, ENSMUSG00000089341, Faf2, Fgfr4, Mxd3, Klhl3, Ntrk2, Tut7, ENSMUSG00000114354, Gm35333, ENSMUSG00000114452, Gm3325, Gm47602, Habp4,
Zfp369, Zfp456, Gm28041, Zfp874b, Zfp87, Gm26965, Zfp738, ENSMUSG00000044081, ENSMUSG00000113796, ENSMUSG00000086743, Slf1, 2210408I21Rik, Nr2f1, Polr3g, Mblac2, Gm24295, Zcchc9, Mtx3, Tbca, Gcnt4, Gm29501, Serf1, ENSMUSG00000097022, Gm19108, Cwc27,
Srek1ip1, Kif2a, Gm48534, Gm47850, Gm41071, Gm47776, 4833420G17Rik, 1700074H08Rik, ENSMUSG00000091563, Gm3264, ENSMUSG00000094634, Gm8356, Gm48601, Atxn7, Gm47743, ENSMUSG00000084722, ENSMUSG00000099966, Pofut4, Camk2g, Gm30108, ENSMUSG00000114503, Wnt5a, Cacna2d3, Pbrm1, Gnl3,
Sh3bp5, 3425401B19Rik, Gm28651, Gm49029, Fam25a, Bmpr1a, Gm17110, Wapl, ENSMUSG00000115007, Sh2d4b, Ero1a, Gnpnat1, Gm49123, Ktn1, Gm41148, ENSMUSG00000062081, Gm36146, Tep1, Gm26782, Gm49076, Gm16617, Hnrnpc, Or10g1, Dad1, Prmt5,
Cmtm5, Gmpr2, Nedd8, Cryl1, Fgf9, ENSMUSG00000114720, Nup58, Spata13, C1qtnf9, ENSMUSG00000097997, ENSMUSG00000098626, ENSMUSG00000099039, Gm37820, Neil2, Msra, Fzd3, Esco2, Gm38409, Gm20667, Rps2-ps5, Egr3, Reep4, Nudt18, Fhip2b, Dmtn,
Gm4251, Fndc3a, Rubcnl, Gm49001, Rgcc, Sugt1, Cnmd, Pibf1, Dis3, Gm34643, Ndfip2, Abcc4, Cldn10, Ipo5, Farp1, Stk24, ENSMUSG00000087221, C7, Gm49093, ENSMUSG00000088749, ENSMUSG00000098281, Rpl19-ps6, Wdr70, Capsl, ENSMUSG00000115151,
Basp1, Gm5468, Ankrd33b, Gm49300, Sdc2, Rida, Pop1, Gm34529, ENSMUSG00000115230, Gm49452, ENSMUSG00000097805, Eif3e, Mir1907, Samd12, Gm18152, Fbxo32, Gm15943, Tmem65, Tyw2, Zfp572, Sqle, Trib1, Gm27153, Gm17140, St3gal1,
Ly6e, ENSMUSG00000116120, Cpsf1, Slc39a4, Kifc2, Rpl8, Mb, Foxred2, ENSMUSG00000097057, Tst, Cdc42ep1, Triobp, Fam227a, Gtpbp1, Dnal4, Mrtfa, 4930483J18Rik, Rbx1, Cyp2d11, ENSMUSG00000098677, ENSMUSG00000098745, ENSMUSG00000115931, Cyp2d40, A4galt, Ttll1,
Tspo, Scube1, Pnpla3, Cdpf1, Gtse1, Tbc1d22a, Arsa, Slc2a13, Lrrk2, Twf1, Pced1b, Rpap3, Slc48a1, Vdr, Drc2, Rhebl1, C1ql4, ENSMUSG00000095635, Aqp2, Gm18890, Fam186a, Gm21917, Gm49474, Slc11a2, Csrnp2,
Acvr1b, Mir6962, Krt4, Itgb7, Map3k12, Hoxc5, Itga5, Gm37322, Ppp1r1a, Nmral1, Rogdi, ENSMUSG00000087168, Mettl22, Rmi2, Gspt1, Mir1945, Mir484, Ccdc116, Ydjc, Ube2l3, Rimbp3, Klhl22, ENSMUSG00000116777, Cdc45, Ufd1,
2510002D24Rik, Gm28539, Hira, Mrpl40, ENSMUSG00000088049, Abcf3, Gm15760, Gm22741, Gm49750, Gm15651, ENSMUSG00000084439, Cldn1, Atp13a3, Xxylt1, Acap2, Ppp1r2, Gm46560, Gm26419, Gm26769, Hacd2, Nr1i2, Arhgap31, Mir6540, Cfap44, Boc,
Rmp64, Abhd10, Gm29686, ENSMUSG00000116919, Cmss1, Gm37458, Dcbld2, ENSMUSG00000086827, 1700022E09Rik, Arl6, 4930547E14Rik, Nsun3, Zfp654, Cggbp1, Jam2, Bach1, Hunk, Paxbp1, 4931406G06Rik, Mir6367, Gm7860, Donson, Gm10785, ENSMUSG00000116846, ENSMUSG00000116589,
Prdm15, A630089N07Rik, ENSMUSG00000101133, Tmem242, ENSMUSG00000116868, Gm6553, T2, Slc22a1, Gm49959, Dact2, Gm34510, 4930474M22Rik, Dll1, Zfp53, Bicdl2, Flywch1, Pdpk1, Zfp598, Ndufb10, Telo2, Unkl, Tsr3, Gnptg, Ube2i, Lmf1,
Haghl, Antkmt, Wdr90, Axin1, Gm20468, Phf1, Lemd2, Nudt3, ENSMUSG00000085846, Tcp11, Gm50238, Tead3, Brpf3, Gm49864, Rab44, ENSMUSG00000067575, Ppil1, Gm50068, ENSMUSG00000089622, Gm50102, ENSMUSG00000013562, Zfp799, Zfp952, Angptl4, Ndufa7,
Rps28, Tapbp, B3galt4, H2-DMa, H2-DMb1, Gm20496, H2-Ob, Cyp21a1, Gm20547, Tnf, Cchcr1, Tcf19, Gtf2h4, Gabbr1, Or2h1, H2-M2, Ptchd4, Adgrf1, Clic5, ENSMUSG00000073394, Gm16172, Mrps18a, Polh, Xpo5, Polr1c,
Yipf3, Dlk2, Ttbk1, Ptk7, Gm20517, Bysl, Med20, Tomm6, Tomm6os, Trem1, Daam2, Gm18648, Stap2, A230051N06Rik, Uhrf1, Micos13, Acsbg3, Crb3, Slc25a23, Tnfsf9, Gm11110, Ddx11, Mtcl1, Gm18961, Epb41l3,
Akain1, ENSMUSG00000096988, Myl12b, Gm18738, Ndc80, Mettl4-ps1, Togaram2, Gm15641, ENSMUSG00000117096, Gm25406, Ehd3, Gm49880, Gm31235, Slc30a6, Gm4710, Gm50034, Vit, Heatr5b, Eif2ak2, Cebpzos, Cyp1b1, Gm49984, Pkdcc, Plekhh2, Dync2li1,
Gm49969, Lrpprc, Prepl, Camkmt, Epas1, Gm15978, Gm20939, Gm50091, Mtpap, Jcad, Zeb1, ENSMUSG00000103138, Gm7502, Gata6, Npc1, ENSMUSG00000117536, Gm29992, Ss18, Taf4b, Garem1, Gm23207, Zfp397, Wdr33, Gm5969, Dnajc18,
Cxxc5, Hbegf, Eif4ebp3, Sra1, Hars1, Hars2, Zmat2, Pcdhgc4, Gm29994, Pcdh12, Arhgap26, ENSMUSG00000118117, Pggt1b, Ccdc112, Ticam2, Dtwd2, Gm16283, Ppic, Csnk1g3, 9330117O12Rik, Phax, Aldh7a1, Lmnb1, Chsy3, ENSMUSG00000085977,
Smim3, Camk2a, Hmgxb3, Apcdd1, Gm50128, Gm6978, Atp8b1, Gm50228, Oacyl, Sec11c, Prelid3a, Cfap53, Ctif, Hdhd2, Pstpip2, Hsbp1l1, Gm50423, Gm30889, Cpt1a, Tesmin, Tmem134, Rps6kb2, ENSMUSG00000097233, Klc2, ENSMUSG00000118263,
Fosl1, Znrd2, Gm50387, Gm37376, Tigd3, Cdc42ep2, Tm7sf2, Sac3d1, Gm50198, Rcor2, Plaat3, Slc22a30, Stx5a, Lrrn4cl, B3gat3, Ahnak, ENSMUSG00000117700, Fads1, Lrrc10b, Ms4a6b, ENSMUSG00000100529, Prune2, Gm50130, ENSMUSG00000096249, Apba1,
Dock8, Vldlr, Gm50101, Gm20407, D930032P07Rik, Jak2, Plgrkt, Brd10, Il33, Prkg1, ENSMUSG00000117664, Lipn, Ankrd22, Acta2, Gm50116, Cpeb3, Ffar4, Slc35g1, Plce1, Hells, Cyp2c50, Pdlim1, Tctn3, Pgam1, Zdhhc16,
Exosc1, ENSMUSG00000025194, Chuk, Pkd2l1, Sec31b, Gm20538, Mrpl43, Twnk, Npm3, Gm15491, Elovl3, Nfkb2, Mir146b, Cyp17a1, Gm19557, Gm50302, 1700001K23Rik, Gm36339, Gm50394, Gm50402, Gm16298, Gpam, ENSMUSG00000118099, Afap1l2, ENSMUSG00000053117,
ENSMUSG00000043623, Fam204a, Fam171a1, Rpp38, ENSMUSG00000087355, Ccdc3, Camk1d, Gata3, Gm37255, Cubn, ENSMUSG00000086340, Bmi1, Enkur, Thnsl1, Spopl, Tprn, Entpd2, Qsox2, Inpp5e, Rexo4, Cacfd1, Slc2a6, Gm13397, Mrps2, Ralgds,
Gm13393, Setx, Ntng2, Cercam, Sh3glb2, Miga2, Cstad, Dnm1, Sh2d3c, Slc2a8, Gm38389, Phf19, Morn5, Ndufa8, Zbtb26, Gpr21, Lhx2, ENSMUSG00000085201, Epc2, Kif5c, ENSMUSG00000088825, 1700057H21Rik, Cacnb4, Fmnl2, Gpd2,
ENSMUSG00000054181, ENSMUSG00000091922, Acvr1, Wdsub1, ENSMUSG00000086578, Pla2r1, Gm13565, Gca, Ubr3, Tlk1, Hat1, Atf2, Hoxd3, Agps, Ift70b, Ift70a2, Osbpl6, Ttn, Dnajc10, Gm13684, Cnot12, Mtch2, Madd, Ckap5, Ambra1,
Mir6999, Creb3l1, ENSMUSG00000081730, Large2, Mapk8ip1, Tspan18, Mir7001, Cd44, Abtb2, Qser1, Nop10, Dph6, Gm13972, Plcb2, Dnajc17, Spint1, Gm28042, ENSMUSG00000087458, Jmjd7, Map1a, Sema6d, Gabpb1, ENSMUSG00000098024, Ap4e1, Nphp1,
Bub1, Ckap2l, Gm14023, Sirpa, Snord110, ENSMUSG00000077004, Ubox5, ENSMUSG00000087405, Adra1d, ENSMUSG00000087585, Gm14062, Tasp1, Rrbp1, Gm26165, Gm11688, Snx5, Mgme1, ENSMUSG00000001768, Gm14120, Apmap, Acss1, Gins1, Csnk2a1, Tpx2, Ttll9,
Asxl1, 2500004C02Rik, Dnmt3b, ENSMUSG00000079000, Eif2s2, Map1lc3a, Pigu, Mir695, Ncoa6, Edem2, Samhd1, Platr27, Gm25129, Dhx35, Gm16751, Ift52, Oser1, ENSMUSG00000099632, Gm11455, Wfdc12, Dnttip1, Acot8, Zswim3, Pltp, Slc35h1,
Trp53rka, B4galt5, Spata2, Gm11475, ENSMUSG00000087684, Npepl1, Nelfcd, Prelid3b, Gm14403, Adrm1, Rps21, Mir3091, Ogfr, Zfp704, Snx16, Gm17935, Gm43672, Tnfsf10, Mir3092, Phc3, Ccdc39, ENSMUSG00000106584, Atp11b, Bbs7, Bbs12,
Spry1, Gm42922, Gm42752, Platr4, Maml3, ENSMUSG00000102808, Cog6, ENSMUSG00000083538, Gm43730, Sucnr1, B430305J03Rik, Gmps, Gm50014, ENSMUSG00000103718, Schip1, Nmd3, Mir7010, Map9, 1700028M03Rik, Mnd1, Gm38313, Kirrel1, Mrpl24, Mef2d, Lamtor2,
Clk2, Thbs3, Krtcap2, Trim46, Cks1b, Pbxip1, Ube2q1, 4632404H12Rik, She, Gm23723, Gm43712, S100a16, ENSMUSG00000105819, Lce1g, Tdrkh, Vps72, Adamtsl4, H2ac19, ENSMUSG00000106587, Rbm8a, 6330549D23Rik, Hsd3b2, Tent5c, ENSMUSG00000053957, Igsf3,
Slc22a15, Casq2, Gm42682, Sike1, ENSMUSG00000085754, ENSMUSG00000105659, ENSMUSG00000089999, Inka2, Strip1, ENSMUSG00000078604, Gstm5, 4933431E20Rik, Gstm2, Sort1, Rnpc3, Gm9353, Tifa, Etnppl, Lef1os1, Gm23196, Ppa2, Gm43254, 1110002E22Rik, Adh7, Metap1,
Selenof, Hs2st1, ENSMUSG00000064960, Clca4b, ENSMUSG00000105619, Ddah1, 4930503B20Rik, 4930555A03Rik, Usp33, Ptger3, Lrrc40, Gm43362, Tmem68, Tgs1, Fam110b, Fsbp, Tmem67, Tmem64, Decr1, Ggh, Nkain3, Ankrd6, Ube2j1, Gabrr2, Rngtt,
Gm11934, Cnr1, Rars2, Orc3, Smim8, ENSMUSG00000082367, Mob3b, Gm25637, Cntfr, Vcp, Unc13b, Tpm2, Fam221b, Tmem8b, Or13j1, 1700055D18Rik, Polr1e, Exosc3, Stra6l, Tmod1, Anp32b, Nr4a3, Mir1958, Slc44a1, Gm12509,
Gm12511, Tmem245, Pakap, ENSMUSG00000089286, Zkscan16, Gm12593, Ugcg, Snx30, ENSMUSG00000073843, Mup22, Mup16, Mup-ps16, Zfp37, Col27a1, Megf9, Rasef, ENSMUSG00000085034, Mpdz, Cer1, Gm11413, ENSMUSG00000087378, Bnc2, Cntln, Adamtsl1, Gm13283,
Wincr1, Elavl2, Plaa, ENSMUSG00000052767, Gm28096, Cyp2j9, ENSMUSG00000048747, Patj, Raver2, Pars2, Cdcp2, Lrrc42, Ift25, 4933424M12Rik, Slc1a7, Txndc12, Gm12808, Cmpk1, Tex38, Atpaf1, Kif2c, ENSMUSG00000094405, ENSMUSG00000096280, Tmem53, ENSMUSG00000087228,
Eri3, Dmap1, Slc6a9, Ipo13, 9530034E10Rik, St3gal3, Gm12861, Gm37817, Ppih, ENSMUSG00000086153, ENSMUSG00000089588, Mtf1, Gm32371, Dnali1, Mrps15, Ago4, Clspn, 5730409E04Rik, Zmym1, Tmem35b, Zbtb8a, Hdac1, Spocd1, Hcrtr1, Snord85,
Tmem200b, Ythdf2, Snora44, ENSMUSG00000064949, ENSMUSG00000080615, Sesn2, Gm12981, Xkr8, Ppp1r8, Sytl1, Arid1a, Hmgn2, Cep85, Aunip, Mtfr1l, Mir700, E2f2, Zfp46, Hspg2, Alpl, Mul1, Pla2g5, Micos10, Padi4, Padi1,
Atp13a2, ENSMUSG00000103366, Zbtb17, Ddi2, Agmat, Casp9, Efhd2, Gm29367, 4930455G09Rik, Zfp984, Gm20707, Mfn2, Clcn6, Fbxo44, Fbxo2, Ubiad1, Eno1, Klhl21, Kcnab2, Tnfrsf14, Fndc10, Vwa1, Mxra8os, Fzd1, ENSMUSG00000114430,
Hgf, 4921504A21Rik, ENSMUSG00000088359, Agap3, ENSMUSG00000104190, Galntl5, Gm9899, Kcnk3, Khk, Zfp513, ENSMUSG00000107015, Gm43312, Pisd, Gm43850, ENSMUSG00000106896, Nsd2, Nat8l, Zfyve28, Cfap99, Gm43457, Acox3, Sorcs2, Grpel1, 2210406O10Rik, Man2b2,
Nsg1, Mir6414, C1qtnf7, Cc2d2a, Adgra3, Gm42460, Gm43605, 4932441J04Rik, Gm17977, Rell1, Fam114a1, Mir574, Gm43290, Smim14, Gm43552, ENSMUSG00000107195, Ube2k, Gm42728, Rhoh, Gm43793, Apbb2, Bend4, ENSMUSG00000097840, ENSMUSG00000106832, Atp8a1,
Gm5108, Commd8, Tec, Ociad1, Fip1l1, Pdgfra, Gm42803, Tmem165, Exoc1, Cenpc1, Ugt2b35, Prol1, Gm6366, Adamts3, Gm43363, Gm43449, Parm1, Septin11, Gm43173, Gm42759, Enoph1, Hnrnpdl, Lin54, 1700016H13Rik, Klhl8,
Nudt9, Gm43545, ENSMUSG00000105826, Lrrc8c, Cdc7, Gm43422, Dipk1a, Pigg, Gm43081, ENSMUSG00000104904, Gm42518, Gm43364, A430073D23Rik, Ttc28, Pitpnb, ENSMUSG00000099219, Gm27680, Gm22740, Tmem119, Gm17122, Coro1c, Gm42913, Kctd10, Ube3b, Mmab,
Mvk, Git2, Oasl1, Gm13822, Sppl3, Mlec, Triap1, Gatc, Rplp0, Cit, ENSMUSG00000086047, Plbd2, Slc8b1, Drc10, Tpcn1, Gm24671, Naa25, Acad10, Brap, Ppp1cc, Camkk2, Gm43684, Orai1, ENSMUSG00000106555, Psmd9,
Gm43133, Hip1r, Rilpl2, Gm43034, Ccdc92, Zfp664, Scarb1, Ran, Phkg1, Galnt17, Gm42992, Gtf2ird1, Gm42882, Vps37d, Mir7034, Styxl1, Mdh2, Polr2j, Actl6b, Irs3, Ppp1r35, Zcwpw1, Pilrb1, Zscan21, Zfp68,
Gm42815, Fam20c, Adap1, Cox19, C130050O18Rik, Chlsn, Tmem184a, Amz1, ENSMUSG00000093344, Gm43037, Lmtk2, Baiap2l1, Dmrt1i, Cdk8, Mtus2, Gm15721, 8430423G03Rik, Gm42788, Asb4, ENSMUSG00000093675, Samtor, Capza2, ENSMUSG00000098525, Tspan12, Gm30270,
ENSMUSG00000106871, Fezf1, Gm22267, Arf5, Gm26021, Mest, Gm13844, Cyren, Cnot4, Gm23231, Kdm7a, Gm49041, Slc37a3, Mrps33, Gm26833, Dennd11, Gm38294, Ezh2, Zfp956, Zfp862-ps, Gm6559, ENSMUSG00000108236, ENSMUSG00000098536, Gm15050, Hoxa10,
Tril, ENSMUSG00000108060, Chn2, Prr15, Plekha8, ENSMUSG00000108283, Gars1, Kbtbd2, ENSMUSG00000108080, Herc6, Prdm5, ENSMUSG00000085689, ENSMUSG00000092394, Tcf7l1, Gm15864, Pole4, Hk2, ENSMUSG00000109556, Mogs, Rab11fip5, Nat8f4, Gm44386, Antxr1, Gm44414, ENSMUSG00000108120,
Rpn1, Ruvbl1, Gm44005, Mcm2, Vmn1r49, BC048671, Zxdc, Cfap100, Slc41a3, Iqsec1, Tmem43, Chchd4, Gm45218, ENSMUSG00000108574, Prickle2, Adamts9, Nup50l, Ppp4r2, Pdzrn3, Gm44101, Bhlhe40, 0610040F04Rik, Setd5, Mtmr14, Gm43935,
Rpusd3, Emc3, Fancd2, Brk1, Gm44053, Atg7, Gm17482, Timp4, Raf1, ENSMUSG00000107434, Gm45083, ENSMUSG00000042087, Ankrd26, Fbxl14, Hdhd5, Bcl2l13, Gm44260, Slc6a13, Gm16557, Clec4a3, Clec4b1, Clec4a2, C1rl, Ptpn6, Spsb2,
Mir3098, ENSMUSG00000030363, Clec2h, ENSMUSG00000107946, Gm44000, Gm47861, Mansc1, Borcs5, Plbd1, Ptpro, Dera, Pyroxd1, Recql, Golt1b, Bcat1, Gm43909, Bhlhe41, Stk38l, Klhl42, Cacng7, Gm44151, ENSMUSG00000107985, Ttyh1, Leng9, Gm15873,
Rpl28, Sbk2, Zim1, Gm22649, Chmp2a, Mzf1, Sult2a7, Gtpbp4-ps2, Bicra, Inafm1, Sae1, Tmem160, Prkd2, Gng8, Gm44563, Dmwd, Gpr4, Polr1g, Exoc3l2, Trappc6a, Bloc1s3, Clasrp, Tomm40, Lncob1, Gm44659,
ENSMUSG00000090075, Zfp111, Cadm4, Ceacam10, Gm5893, ENSMUSG00000108523, Pafah1b3, Mia, Gm21983, Coq8b, Ttc9b, Map3k10, Zfp974, Actn4, Fam98c, ENSMUSG00000099098, Kcnk6, Zfp940, Gm26554, Arhgap33, Zbtb32, ENSMUSG00000086184, Lsm14a, Chst8, Gm35611,
Rgs9bp, Ankrd27, Dpy19l3, Gm44573, Gm44992, Zfp975, Gm7238, Cd37, Kcna7, Nucb1, Cyth2, Gm45444, Kcnj14, Kdelr1, Saa2, Spty2d1, Gm32031, Tmem86a, Gm45474, Gm37613, Nav2, Ube3a, Mkrn3, Gm44888, ENSMUSG00000108828,
Gm44692, Gm44946, ENSMUSG00000108778, Akap13, Mrps11, Mrpl46, Gm44706, Gm44950, Gm44951, Cib1, Gdpgp1, Man2a2, Furin, Iqgap1, Ramac, Btbd1, Ctxnd1, 2610206C17Rik, AI314278, Ccdc89, Tmem126a, Gm44907, 4930567K12Rik, ENSMUSG00000074024, Gm26862,
Fam181b, Usp35, Kctd21, Thrsp, Pak1, Emsy, Thap12, ENSMUSG00000086477, Gm45188, Gm44975, Gm44914, ENSMUSG00000097974, Or2at1, ENSMUSG00000109002, ENSMUSG00000108985, Gm18959, Rab6a, Mir3102, ENSMUSG00000110301, Folr1, Anapc15, Olfm5, Arfip2, ENSMUSG00000089847, Gm45799,
Gm22504, Dnhd1, Tpp1, Dennd2b, Galnt18, ENSMUSG00000110207, Btbd10, Gm45153, Gm44652, Gde1, Knop1, Iqck, Acsm1, Gm15774, Gm6905, ENSMUSG00000045928, Mapk3, Gm44856, AI467606, Itgal, Prr14, Zfp629, Ctf1, Trim72, Gm44850,
Ate1, Gm4275, Ctbp2, ENSMUSG00000093032, ENSMUSG00000050066, Nps, Ebf3, Stk32c, Pwwp2b, Inpp5a, Rpl21-ps13, Gm16201, Bet1l, Ric8a, Gm45785, Chid1, Ap2a2, Krtap5-26, Syt8, Ascl2, Kcnq1ot1, ENSMUSG00000101360, Gm44732, Tnfrsf22, Osbpl5,
Cttn, Fgf15, Rps23rg1, Stxbp2, Ctxn1, Ccl25, Elavl1, Arglu1, Mir7654, Tnfsf13b, Gm32540, Gm44716, Gm45592, Cdc16, Mcph1, ENSMUSG00000097042, Vdac3, Ido1, Adam3, Adam9, Tm2d2, ENSMUSG00000088176, Fnta, ENSMUSG00000110345, Adrb3,
ENSMUSG00000109674, Pofut3, Nrg1, ENSMUSG00000097442, Gm45817, Dctn6, Gm45625, Eri1, Tusc3, Gm16192, Mtnr1a, Gm45458, ENSMUSG00000084954, Gm45481, Wwc2, Spcs3, Gm45634, Hpf1, 1700001D01Rik, Naf1, Tmem161a, Armc6, Sugp2, Klhl26, Fkbp8,
Ssbp4, Mast3, Slc5a5, Ocel1, Unc13a, ENSMUSG00000110462, Or1ab2, Cherp, Tmem38a, Tom1, Gm45822, Mcm5, Gm17072, Tbc1d9, ENSMUSG00000074228, Ndufb7, Mir1668, Gm45778, Prkaca, Palm3, Il27ra, Dcaf15, Zswim4, Cacna1a, ENSMUSG00000118643,
Mir7070, Neto2, Mir8109, Brd7, Gm6658, Gapdh-ps16, Gnao1, Cpne2, Ciapin1, Coq9, Katnb1, Zfp319, Mmp15, Gm45895, Tk2, Gm45725, Hsf4, Matcap1, ENSMUSG00000110611, ENSMUSG00000104168, Pla2g15, Cdh1, Wwp2, Zfp821, Gm17344,
Zfp612, Cmtr2, ENSMUSG00000090039, Glg1, ENSMUSG00000110592, Dynlrb2, ENSMUSG00000085688, ENSMUSG00000110453, Gm15684, ENSMUSG00000080549, Cox4i1, Emc8, Gm27021, Irf8, Foxf1, Cyba, A530010L16Rik, Rab4a, Taf5l, Trim67, Kcnk1, Gm26397, Rbm34, Itgb1, Mmp1a,
Cep126, Jrkl, Panx1, Zfp558, Icam4, Gm39302, Smarca4, Mir7083, Angptl8, Gm47873, Zfp872, Adamts15, St14, Aplp2, Gm31408, ENSMUSG00000099025, Gm47775, Kirrel3, ENSMUSG00000089465, Pate1, Tmem218, Ccdc15, Or8g17, ENSMUSG00000064791, Sorl1,
ENSMUSG00000096114, Grik4, Arhgef12, Gm48604, Treh, Ube4a, Tmprss13, Apoa4, ENSMUSG00000111669, Arhgap20, Exph5, Idh3a, Dnaja4, Tmem266, Tspan3, Sin3a, Islr, Loxl1, 9230112J17Rik, ENSMUSG00000095956, Gm10653, Uchl4, Zfp609, Lactb, Gm10646,
Gm47110, C2cd4b, Gm27255, Rfx7, Rsl24d1, Myo5c, Gnb5, Gclc, Gsta4, Slc17a5, Htr1b, Ttk, Gm39388, Tbc1d2b, Chst2, Trpc1, Rasa2, Pccb, Inhca, Uba5, Acad11, Acp3, Pik3r4, Tlr9, Slc25a20,
Spink8, Camp, Kif9, Klhl18, Ccrl2, Dclk3, Gm36251, Gm26962, Gm17396, Gm2415, Ctdspl, Acvr2b, Exog, Gm24044, Gm39460, Cyp8b1, Gask1a, Gm47121, Gm26797, Gm47137, Zfp445, Zfp105, Tmem42, Gm9856, Gm49323,
Tmem158, Limd1, Ccdc22, Gm36995, Praf2, Tfe3, Wdr13, Tspan7, Atp6ap2, 5730405O15Rik, Jade3, Uba1, Timp1, ENSMUSG00000083290, Nkrf, Zbtb33, Elf4, Plac1, Rtl8a, Ct55, Gabre, Idh3g, Ssr4, Dnase1l1, Tafazzin,
G6pdx, Zfx, Apoo, Arhgef9, Pdzd11, Kif4, Dlg3, Gjb1, Zmym3, Pin4, ENSMUSG00000099287, Abcb7, Uprt, Atrx, Atp7a, ENSMUSG00000081081, Tent5d, Hmgn5, Pcdh19, Tspan6, Gprasp1, Tbc1d8b, Alg13, Phf8, Acot9,
Prdx4, Ca5b, Atp6v1h, ENSMUSG00000097797, Gm37409, Rdh10, Tfap2b, Mcm3, Gm20587, Rims1, ENSMUSG00000102766, B3gat2, Gm38173, Gm3052, ENSMUSG00000100280, Plekhb2, Gm38049, ENSMUSG00000102762, Fer1l5, Cnnm4, Gm37909, Ankrd39, Gm16152, Creg2, ENSMUSG00000097083,
Mrps9, ENSMUSG00000041878, Gm8357, Stk17b, Pgap1, 4930444A19Rik, Boll, Gm37382, BC055402, ENSMUSG00000089822, Gm15834, Tmem237, ENSMUSG00000097573, Gm37977, Pard3bos3, Gm24942, Platr12, ENSMUSG00000100437, ENSMUSG00000102140, Gm28845, Myl1, Lancl1, Gm37930, Mreg, Gm29185,
ENSMUSG00000088666, Rufy4, Mir1928, Rnf25, Stk36, Glb1l, Stk16, Dnajb2, Des, Speg, Obsl1, Pax3, ENSMUSG00000090486, Acsl3, Utp14b, Gm29187, Wdfy1, Dock10, ENSMUSG00000087008, ENSMUSG00000065055, ENSMUSG00000113880, Sp100, Gm17017, Itm2c, 4933407L21Rik,
2810459M11Rik, Gm37914, ENSMUSG00000073627, ENSMUSG00000095281, Inpp5d, Ugt1a1, Hjurp, ENSMUSG00000088371, Col6a3, Ramp1, Twist2, Otos, Gpc1, Mir149, Agxt, Bok, Rnf152, Gm17634, En1, ENSMUSG00000101791, Gm15392, Gm37510, Gm38301, Tmem163, ENSMUSG00000099760,
Cxcr4, ENSMUSG00000100257, Gm29427, Slc45a3, Cdk18, Gm29629, Lemd1, Ppp1r15b, Gm8596, Gm15851, Chit1, Chi3l1, Klhl12, Gm37935, Ptpn7, Arl8a, Elf3, Rnpep, Lmod1, ENSMUSG00000054412, ENSMUSG00000099337, Gm26979, Ptprc, Gm28501, Lhx9,
Gm18553, Gm43544, B3galt2, Rgs18, ENSMUSG00000077516, Gm9687, ENSMUSG00000100357, Gm15479, ENSMUSG00000079138, Shcbp1l, 4930532M18Rik, Stx6, BC034090, Qsox1, Gm38038, Cep350, ENSMUSG00000102833, ENSMUSG00000102961, Cop1, Tnr, Cacybp, 4933417C20Rik, Gm37809, ENSMUSG00000092188, Ccdc181,
Gm26685, Dpt, ENSMUSG00000087886, ENSMUSG00000103242, Gm37469, Tmco1, ENSMUSG00000095752, Pbx1, Uhmk1, 4930500M09Rik, Fcgr4, Klhdc9, F11r, Dcaf8, Pea15a, Ifi206, ENSMUSG00000103367, ENSMUSG00000101746, Stum, Mixl1, Nvl, Wdr26, Ccdc121rt1, Lbr, Trp53bp2,
ENSMUSG00000073482, Capn2, Gm37542, Brox, Mtarc2, C130074G19Rik, Gm37491, Gm55759, Cenpf, Rps6kc1, Batf3, Rcor3, Kcnh1, Gm15867, Gm37783, Mir3962, Gm16897, Ipcef1, Lrp11, Gm48727, Stxbp5, Gm31904, Gm28289, Gm20655, Reps1,
Ect2l, Gm33056, 4930405J17Rik, Aldh8a1, Taar9, Gm47930, L3mbtl3, Echdc1, ENSMUSG00000110830, Gm48215, Gm8767, Cenpw, Hint3, Gm7909, Rsph4a, Gm48045, Calhm5, Fyn, Mfsd4b2, 5730435O14Rik, ENSMUSG00000111293, Gm48061, Gm5950, Smpdl3a, Sh3rf3,
Prf1, Sar1a, ENSMUSG00000112581, Stox1, Slc25a16, Gm16143, Sirt1, Reep3, Cdk1, Slc16a9, Gm48023, Cisd1, Ipmk, Zwint, Rab36, Ddt, Gm16220, Adarb1, Pttg1ip, Krtap10-29, Icosl, Pwp2, ENSMUSG00000112842, ENSMUSG00000055704, Slc1a6

Transcription factor: Nr3c1 (nuclear receptor subfamily 3, group C, member 1)
